Organism: Homo sapiens
Source: Enrichr library Rare Diseases GeneRIF ARCHS4 Predictions
Set type: genes associated with a disease
Resource: https://www.ncbi.nlm.nih.gov/gene/about-generif

Genes (200):
ABL1, ACIN1, ACSL3, ACSL4, ADGRL2, AFAP1, AFDN, AFF4, AHCTF1, AMOTL1, ANKRD17, ANKRD50, ANKRD52, ANO6, ANTXR1, AP2B1, ARHGAP21, ARHGAP35, ARHGEF12, ARL5B, ASCC3, ATP2B4, ATRN, BIRC6, BLTP2,
BPNT2, CALR, CALU, CANX, CAPRIN1, CDC42BPB, CEMIP2, CEP170, CHD4, CKAP4, CKAP5, CLASP1, CLIC4, CLTC, CNOT1, COL3A1, COL5A1, COL5A2, CTNNA1, CTNND1, DAG1, DBN1, DCHS1, DDB1, DHX9,
DIDO1, DIP2B, DOCK1, DST, DVL3, DYNC1H1, EIF4G1, EIF4G2, EPB41L2, EVC, EXOC6B, EXT1, FAM168B, FAT1, FAT4, FBN1, FERMT2, FKBP10, FMNL2, FNDC3B, FSTL1, FUBP3, GANAB, GCN1, GPR107,
GTF2I, GTF3C1, HDLBP, HECTD1, HEG1, HNRNPU, HS2ST1, HTT, HUWE1, ILF3, INCENP, IPO5, IPO7, IRS1, KDM1A, KDM3B, KDM5C, KIF5B, KIRREL1, LAMB1, LAMB2, LAMC1, LGR4, LMNB1, LMNB2,
LRP1, LRP5, LRP6, LSS, MACF1, MAP4K4, MED13, MIB1, MPDZ, MTOR, MYH10, NDST1, NEO1, NF1, NID1, NID2, NOMO1, NOMO2, NONO, NOP9, NOTCH2, NSD2, NUP153, NUP205, PANK3,
PLCG1, PLEKHA8, PRKDC, PRPF8, PRRC2A, PRRC2B, PTAR1, PTK7, PTPN11, PTPRK, PTPRS, PXDN, RAD23B, RAI14, RALGAPB, RANBP2, ROBO1, ROCK2, RRBP1, RYK, SEC61A1, SEPTIN10, SEPTIN11, SEPTIN2, SERPINA5,
SERPINH1, SFPQ, SH3BP4, SH3PXD2A, SH3PXD2B, SLC12A4, SLC38A2, SLC39A14, SLC39A7, SLC4A2, SND1, SNRNP200, SPAG9, SPTAN1, SPTBN1, SREBF2, STRN, SUPT6H, TASOR2, TCF20, TEAD1, TENM3, TJP1, TM9SF3, TM9SF4,
TMEM63B, TNFRSF10B, TNPO1, TPM4, TRAM2, TRIO, TRIP12, TRRAP, TTYH3, UBFD1, UBP1, UBQLN1, UBR4, UGGT1, USP22, USP24, VAV2, WDFY3, WWC2, XPO1, YAP1, ZC3H7B, ZFYVE9, ZKSCAN8, ZMYM4

Set: Uniparental disomy of 13
